microRNA set: SULT1B1
Species: Homo sapiens
Database: miEAA, miRTarBase mature

microRNAs (131):
- hsa-miR-506-5p
- hsa-miR-3662
- hsa-miR-4752
- hsa-miR-3688-5p
- hsa-miR-885-5p
- hsa-miR-490-5p
- hsa-miR-1206
- hsa-miR-371b-5p
- hsa-miR-7154-5p
- hsa-miR-6876-5p
- hsa-miR-6888-5p
- hsa-miR-3668
- hsa-miR-5011-5p
- hsa-miR-5703
- hsa-miR-4318
- hsa-miR-6757-5p
- hsa-miR-8060
- hsa-miR-135b-3p
- hsa-miR-339-5p
- hsa-miR-6754-5p
- hsa-miR-5000-3p
- hsa-miR-4802-3p
- hsa-miR-4534
- hsa-miR-3134
- hsa-miR-1272
- hsa-miR-6833-5p
- hsa-miR-1277-5p
- hsa-miR-372-5p
- hsa-miR-670-3p
- hsa-miR-4434
- hsa-miR-3622b-5p
- hsa-miR-6861-5p
- hsa-miR-96-3p
- hsa-miR-1-3p
- hsa-miR-514b-5p
- hsa-miR-331-5p
- hsa-miR-3682-5p
- hsa-miR-5191
- hsa-miR-3916
- hsa-miR-513b-5p
- hsa-miR-6847-3p
- hsa-miR-4266
- hsa-miR-143-5p
- hsa-miR-373-5p
- hsa-miR-4690-3p
- hsa-miR-875-3p
- hsa-miR-6077
- hsa-miR-2681-3p
- hsa-miR-211-3p
- hsa-miR-3187-3p
- hsa-miR-6787-3p
- hsa-miR-6809-5p
- hsa-miR-513c-5p
- hsa-miR-7-5p
- hsa-miR-4735-5p
- hsa-miR-340-5p
- hsa-miR-8082
- hsa-miR-4531
- hsa-miR-6516-3p
- hsa-miR-491-3p
- hsa-miR-382-3p
- hsa-miR-450b-3p
- hsa-miR-769-3p
- hsa-miR-6859-5p
- hsa-miR-3977
- hsa-miR-3135b
- hsa-miR-124-3p
- hsa-miR-4476
- hsa-miR-4433b-5p
- hsa-miR-7852-3p
- hsa-miR-4529-5p
- hsa-miR-4646-3p
- hsa-miR-4657
- hsa-miR-3121-5p
- hsa-miR-1287-5p
- hsa-miR-206
- hsa-miR-641
- hsa-miR-644a
- hsa-miR-3617-5p
- hsa-miR-653-3p
- hsa-miR-7845-5p
- hsa-miR-7849-3p
- hsa-miR-371a-5p
- hsa-miR-7847-3p
- hsa-miR-3914
- hsa-miR-6818-3p
- hsa-miR-638
- hsa-miR-6509-5p
- hsa-miR-616-5p
- hsa-miR-3944-5p
- hsa-miR-195-3p
- hsa-miR-624-3p
- hsa-miR-1265
- hsa-miR-5685
- hsa-miR-493-5p
- hsa-miR-892a
- hsa-miR-8083
- hsa-miR-1252-5p
- hsa-miR-539-5p
- hsa-miR-548as-3p
- hsa-miR-302f
- hsa-miR-613
- hsa-miR-4713-3p
- hsa-miR-4441
- hsa-miR-3190-3p
- hsa-miR-4289
- hsa-miR-3159
- hsa-miR-26b-5p
- hsa-miR-4270
- hsa-miR-4436a
- hsa-miR-4643
- hsa-miR-6771-3p
- hsa-miR-3125
- hsa-miR-5580-3p
- hsa-miR-410-3p
- hsa-miR-4764-5p
- hsa-miR-4516
- hsa-miR-3674
- hsa-miR-7156-3p
- hsa-miR-186-3p
- hsa-miR-5681b
- hsa-miR-3611
- hsa-miR-190a-3p
- hsa-miR-4491
- hsa-miR-4302
- hsa-miR-891a-3p
- hsa-miR-4693-5p
- hsa-miR-4678
- hsa-miR-3163
- hsa-miR-1253
- hsa-miR-16-2-3p
